Relations of Homo sapiens HPSE2 in MSigDB transcription factor motif sets, through Pathway Commons

HPSE2 has its expression controlled by ALX1; ATP12A; FOXA1; FOXJ2; FOXO4; GATA1; GATA6; GTF2A1; GTF2A2; IRF1; JUN; LEF1; LMO2; MECOM; MYOD1; NF1; OR5I1; PAX2; PAX4; PITX2; PRRX2; REPIN1; TFCP2; TRAF4; UBP1.
HPSE2 has its expression controlled by ZEB1; ZNF384.